# embryonic appendage morphogenesis

Organism: Homo sapiens
Source: Harmonizome dataset GO Biological Process Annotations 2023
Set type: biological process
Association: gene-biological process associations from curated gene annotations
Measurement: association by literature curation

The process, occurring in the embryo, by which the anatomical structures of the appendage are generated and organized. An appendage is an organ or part that is attached to the trunk of an organism, such as a limb or a branch. (Gene Ontology, GO_0035113)

Genes (11):
- CYP26B1 (cytochrome P450 family 26 subfamily B member 1)
- FBXW4 (F-box and WD repeat domain containing 4)
- HOXA11 (homeobox A11)
- MBNL1 (muscleblind like splicing regulator 1)
- MEGF8 (multiple EGF like domains 8)
- MYH3 (myosin heavy chain 3)
- PTCH1 (patched 1)
- SHH (sonic hedgehog signaling molecule)
- SKI (SKI proto-oncogene)
- TBX5 (T-box transcription factor 5)
- TGFB2 (transforming growth factor beta 2)

Link: http://amigo.geneontology.org/amigo/term/GO_0035113
